GARLIC
Homo sapiens, DGIdb

Targets (10):
- ABCB1 (ATP binding cassette subfamily B member 1): NCI
- ADA (adenosine deaminase): NCI
- CYP2D6 (cytochrome P450 family 2 subfamily D member 6 (gene/pseudogene)): NCI
- GSTP1 (glutathione S-transferase pi 1): NCI
- IL2 (interleukin 2): NCI
- IL2RA (interleukin 2 receptor subunit alpha): NCI
- NAT2 (N-acetyltransferase 2): NCI
- PLG (plasminogen): NCI
- TGM2 (transglutaminase 2): NCI
- TP53 (tumor protein p53): NCI
